Set: hsa-miR-495
Species: Homo sapiens
Database: Harmonizome dataset TargetScan Predicted Nonconserved microRNA Targets
Description: microRNA 495. microRNAs (miRNAs) are short (20-24 nt) non-coding RNAs that are involved in post-transcriptional regulation of gene expression in multicellular organisms by affecting both the stability and translation of mRNAs. miRNAs are transcribed by RNA polymerase II as part of capped and polyadenylated primary transcripts (pri-miRNAs) that can be either protein-coding or non-coding. The primary transcript is cleaved by the Drosha ribonuclease III enzyme to produce an approximately 70-nt stem-loop precursor miRNA (pre-miRNA), which is further cleaved by the cytoplasmic Dicer ribonuclease to generate the mature miRNA and antisense miRNA star (miRNA*) products. The mature miRNA is incorporated into a RNA-induced silencing complex (RISC), which recognizes target mRNAs through imperfect base pairing with the miRNA and most commonly results in translational inhibition or destabilization of the target mRNA. The RefSeq represents the predicted microRNA stem-loop. [provided by RefSeq, Sep 2009] (NCBI Entrez Gene Database, 574453)
Link: http://www.targetscan.org/cgi-bin/targetscan/vert_70/targetscan.cgi?mirg=hsa-miR-495
Set type: microRNA
Association: target gene-microRNA associations predicted using nonconserved miRNA seed sequences
Measurement: association by computational motif search

Genes (841):
HESX1, ZNF397, WDR25, VTA1, PCDH17, MAPKBP1, PBOV1, SNAI2, ADGRA3, SPIN4, EFCAB5, DNAAF5, ASPH, PTPN2, TM7SF3, FIP1L1, STK17A, RMI1, ALKAL2, PLS3, PREP, SRSF5, NLGN1, ST18, SELENOS,
CPA6, BUB1, ELF1, NLN, ANXA2R, PPP1R2, DSC1, SULT2A1, PBRM1, TSPAN15, DDIAS, FZD4, KANK4, AK5, LEP, UNG, CENPS-CORT, PSMC6, CLDN10, SLC2A10, TKTL2, CORT, TNC, SLC30A7, PEX3,
TNNI1, ZSCAN30, CFAP92, OCRL, SPTSSB, ATL2, OTUD4, RAD17, ANTXR1, CCNE2, DNAH7, TJP1, AGK, MAD2L1, ESM1, GIN1, PRKAG2, TDRD1, LOC100505549, EPCAM, CT47A5, ZRANB3, SPSB1, CT47A6, HNF4G,
CT47A1, OGFRL1, EXOSC8, P4HA1, NCBP1, CT47A7, CT47A4, LAGE3, CT47A3, CT47A2, CT47A8, GPR155, HGF, MTTP, ZNF318, SYNRG, ZNF546, NIPAL2, EEF1E1, CT47B1, LAMP2, SIRT1, DAPK1, ZNF468, CT47A9,
SNIP1, TIMM21, PTPN13, PI4KB, RAVER2, ABCA5, FGF7, FERMT2, KIF1B, SCEL, RDH10, VPS54, FANCL, PASD1, SATB2, PPIP5K2, IGSF22, RASSF9, PCNP, SYT15, CT47A10, OR11A1, RAPGEF6, UPB1, CT47A11,
WIF1, NCF2, TOR1AIP2, UAP1, LOC643802, CST9L, SLC38A2, PAF1, PPP1R18, SDC3, C17orf58, RHOU, CEP76, NECAB1, COA1, FNBP4, HUWE1, PCDHB7, DYDC1, SOWAHC, CXCL2, ELL2, RRP1B, LBR, DCK,
CLEC6A, SLC25A27, DALRD3, RALGDS, SLC38A10, KLK10, YAP1, CBFB, TDRKH, UTP11, B3GAT1, NHLRC3, SEC22B, CASS4, CSTF3, MTMR3, HSPA2, FOXI1, ZNF615, MSRA, SLC17A6, MKS1, C1QTNF9, AEBP2, MESD,
MRTO4, GCNA, MYNN, NDUFB6, SYNM, CMTM4, RLF, ZNF473, JRK, TANK, GNA13, RUNX1T1, SMCO3, VMAC, NCOR1, OPRM1, PCDH20, TM4SF1, CNTNAP4, TRIQK, SPON1, MDC1, C9orf78, PLA2G15, RGS17,
NUP62CL, PRPF38B, SLC16A10, MMP14, CAST, VHL, PTK7, GLIPR1L1, NELL1, RYK, GUCY2C, FAT3, GTF3C1, IL6R, RPS29, ZNF649, MAPKAPK5, PDHB, CPSF2, ZNF599, FBXW7, SLC75A1, SGMS1, LYRM7, E2F5,
PTGR2, CD9, CYTH1, FGF14, KCNJ13, UBE3A, LOC81691, PCNX4, SUPT16H, ANKUB1, VAMP7, SPC25, ARPC1A, CD8B, PAWR, TMEM60, ANGPTL1, CENPH, GNG11, KDM5D, FBN2, TIMM10B, DCAF17, TCIM, IL12B,
TIPIN, LONRF1, TFAM, TENM1, DCAF8L1, CXCL5, ZNF292, CNTN2, RPRD1B, TLK1, ALOX5AP, DIDO1, EIF2S3, TDRD5, CORIN, DDX20, RPE, ZNF331, PRKD3, RARB, STIMATE, NDN, HSPA1B, LAPTM4A, UHRF1,
PAQR9, MBNL2, ABCC4, ARNT, TMEM50A, CDCA7, NEDD1, INPP4B, SNX30, SLC19A4P, PPIL2, DBR1, PAPLN, DMRT1, THAP9, SRFBP1, TIAM2, CCL2, DAPP1, P4HA2, MATCAP2, OSR2, ABCG1, GAGE1, ARHGAP30,
ASZ1, PAAF1, BNIP2, PTGR3, EDN1, GPX8, SLC23A2, KHDRBS2, ABHD18, CRTAM, SMIM7, FAM13A, FAM9C, IRF2, SLC4A4, SUMO1, CLCC1, CADPS2, APH1B, PRUNE2, TRAF5, PHTF2, KIFAP3, HEY1, MRPL20,
TPD52L3, THBS2, ACSL4, CADM1, ST3GAL6, MSANTD3-TMEFF1, AFF2, SDAD1, FANCI, DAW1, PCK1, R3HDM1, SESTD1, FPGT-TNNI3K, TM6SF1, AKIP1, NSUN3, STK4, AGBL4, F2RL2, DLG3, P3H4, DELE1, IMPA1, UBE2F,
CCDC88A, FBXL7, FMN1, PKD1L1, EPCIP, SLC15A4, IL1B, SNRPE, TMEM181, MED12L, TAF1, TMEFF1, TXNDC5, CBX3, LSM14A, TMEM70, SLC35A2, LUZP4, LEKR1, MS4A4A, C12orf71, CLCN6, TTC8, MYOM3, L3MBTL4,
PLEKHF2, CDKN2B, ERMP1, DUSP9, MFAP3, OLFM4, JUNB, TBX19, OPCML, NALF1, ZNF181, HLCS, PTPRE, PDE12, GPR75, TMEM144, TLK2, STXBP5, PLPPR5, ZIC3, TMEM232, AKAP19, PSAPL1, UIMC1, TIMM10,
ADAMTS3, ALG10B, RBM4B, WIPI2, MRPL35, ALK, CCR1, ATP5PB, CCDC121, ZNF16, WDPCP, NFE2L3, IFIT5, WBP4, CATSPERE, GET1, PLEKHH3, FLJ44635, SH2D1B, ERCC6, MRPS5, MYCL, RORB, HTR1E, NDNF,
MRPL15, CALU, PHF3, CAPZA2, PSMD12, GALNT12, CLCA2, SREK1, BCL9, KLRG1, MSL1, MALT1, HOXA10, DENND1A, RAD51AP1, DGKE, CFAP418, SCD5, UBE3D, MRPL43, ZNFX1, TMCO1, MRE11, DGUOK, PAK3,
PHLPP2, ZNF843, TBP, ZC3HAV1L, CRIM1, FAABTP, PPID, PRKCB, CFAP44, MID2, CAV2, PTPRZ1, ABT1, ZNF200, LRRTM4, ZHX1-C8orf76, TMEM107, HEATR1, PCYOX1, IL17RA, ITM2A, DMRTC2, PHF7, PCLO, KLHL8,
MLH3, SERINC3, PLCH1, SLC16A7, NRBF2, CALCRL, TRMT13, GORAB, KCTD16, ST8SIA4, OCA2, ZNF691, TTC23, CCND1, HOXB9, SLK, NMNAT1, FMO5, SPATA6L, PANK3, DCPH1, B3GAT2, RAB21, ANKRD42, C4orf36,
COQ7, SPEN, PBLD, MDH1B, BBOF1, BAZ1B, SUCO, PMP2, PDCL, TFAP4, SLC6A15, TYW3, KPNA2, DNM3, MRPS23, ARHGAP28, BLOC1S2, TFB2M, CERS5, FGF5, EDA2R, TTC28, KRCC1, ZNF268, CDR2L,
IBTK, DUOX2, HPGDS, MTF2, RP1L1, PCDHB9, LMBRD2, RHBDD3, LRP11, C21orf91, PLAG1, FAM114A2, ARHGAP19, PPM1A, SYNPO2, TOR3A, ZIC4, CTSO, EIF4G3, SACS, RBM20, SIAE, COG5, CDC6, THUMPD1,
PMP22, WEE1, TULP4, NIF3L1, FRMD7, CDH2, SNX5, PSMA8, ZNF765, FGF19, PTGES3, DEPDC5, PRDM9, HIPK1, PABIR2, SLC35F1, SNX31, ATPSCKMT, IER2, CCDC91, EFHC1, NPY1R, RADX, COQ10B, NBN,
POLR3G, PPP6C, MTRNR2L3, GCLC, CCDC42, ZNF274, SPEF2, BPGM, ICA1L, TKTL1, ELMOD1, WDR20, RND3, CHN2, SPTLC1, KMT2C, METTL17, NMD3, RSKR, ADAMTS19, HCCS, TACC1, PRKX, CPOX, KRTAP6-3,
SRRM1, SLTM, NET1, HDDC2, SLITRK2, KDM8, HSF2, PHF6, NUP153, RNF150, MARK3, UBE4A, SHPRH, SIGLEC8, EIF2AK3, ARMC1, GCSH, IRGQ, RAC1, MTRNR2L7, CSPP1, QTMAN, UAP1L1, SLC35E2A, TJP2,
ANLN, SLC35D4, SLC9A9, CCDC169-SOHLH2, RPRML, CTSS, LCOR, NUP62, MAT1A, ATF1, ZNF530, TLE3, ZNF333, ARL8B, TFDP1, NCAM2, HIP1R, CD46, ZBTB10, FCAR, SETX, WWP1, NPEPL1, CLK1, SLC7A11,
MB21D2, CCSAP, LRRN1, MARCKS, EEF2K, ZNF830, SOHLH2, ABRACL, KRT222, CLDN18, TFAP2C, C1orf174, PLEKHA2, RSBN1, PLEKHA3, KMT5B, UNC13A, GCNT2, SHOX2, CILP, C5orf22, NUP50, DMAC2L, THAP11, HMGXB4,
MALL, IL20RB, SKIL, MDFIC, TEAD2, FDX1, GPR88, SYBU, PTCD3, RSAD2, BPIFC, LYPLA1, DDIT4, OVOL2, NUDT11, PHLDB2, SAMTOR, RAB18, ARHGEF26, MORF4L2, ANKRD6, HOXD10, HSDL1, MTRNR2L10, KRT28,
RNASEH2C, VMP1, APOL6, ZNF362, MAGOHB, FAM216A, BRWD3, RCN2, PFKFB2, SPCS3, CARD6, MPP3, STAM2, RASSF5, NABP1, CDH5, LIPF, IL36RN, PTK2, OR2L13, FAM133A, MARF1, MACO1, IL25, FRA10AC1,
FBXO46, ITSN2, EXOG, FGF17, HJURP, METTL4, PRSS35, EEF1AKMT3, PRPS2, ABI1, DCAF16, SLC44A5, ANKRD13A, DNAL1, NKAIN1, BCDIN3D, SOCS3, ATP7A, ZNF564, CFAP20DC, NFYC, CRACR2A, NDUFS2, NAA25, APBA2,
STAMBP, MARCHF7, AJUBA, BORCS7, FBRSL1, CCPG1, ATXN7, LRP12, AQP4, BPNT2, CTAG1A, PIGY, FBXO7, CTAG1B, PRKG1, RET, BTNL8, SCNN1A, MTRNR2L1, NODAL, DNAH5, CEMIP2, PRRG4, RAP2A, CRADD,
BCL10, VAPA, KCTD9, PPP1R12A, FASN, HOXD13, MBTPS1, PNN, SEPTIN7, RCHY1, TESMIN, ITM2B, PACC1, TRPC1, ANKRD26, ABCE1, PCTP, CHMP3, TNKS, RTN4, BCL6B, GAD1, MACROD2, SRP14, C4orf46,
ATXN3, LVRN, PDLIM4, BDH2, ADAMTS2, MISO1, FXN, WASHC2C, WASHC2A, SH3PXD2A, EED, HOXC6, MKNK2, GPAT3, MUC20, OPN3, ZC3H12C, ARCN1, TAGLN2, GNG12, ZFYVE16, GTF2H5, MAP4K5, GLTP, COPS8,
CYP51A1, COL4A1, HSPA4, MRPS10, CDKAL1, BMP6, LRRC25, RNF103-CHMP3, TAOK1, CTAG2, FFAR2, DSC2, PRKRA, RAB41, ASAH1, CA12
